positive regulation of glucose metabolic process
Sus scrofa, Gene Ontology annotations

Any process that increases the rate, frequency or extent of glucose metabolism. Glucose metabolic processes are the chemical reactions and pathways involving glucose, the aldohexose gluco-hexose.

Identifier: GO:0010907
Synonyms: positive regulation of glucose metabolism
Parent terms: is a regulation of glucose metabolic process; is a positive regulation of carbohydrate metabolic process; is a positive regulation of small molecule metabolic process
Regulates: positively regulates glucose metabolic process
Child terms with annotated genes: positive regulation of gluconeogenesis (9); positive regulation of glycogen metabolic process (8)
Aspect: biological process
Evidence codes: IDA direct assay; IEA electronic annotation

Genes annotated directly (4):
- INS (insulin): involved in, IDA PMID:14677856
- IRS1 (insulin receptor substrate 1): involved in, IEA
- IRS2 (insulin receptor substrate 2): involved in, IEA
- SLC45A3 (solute carrier family 45 member 3): involved in, IEA

Further genes annotated to more specific terms (14):
- CREB1 (cAMP responsive element binding protein 1)
- PHKA1 (phosphorylase kinase regulatory subunit alpha 1)
- FOXO1 (forkhead box O1)
- EPM2AIP1 (EPM2A interacting protein 1)
- DYRK2 (dual specificity tyrosine phosphorylation regulated kinase 2)
- PRKAG3 (protein kinase AMP-activated non-catalytic subunit gamma 3)
- NNMT (nicotinamide N-methyltransferase)
- IGF1 (insulin like growth factor 1)
- PPARGC1A (PPARG coactivator 1 alpha)
- CTDSPL2 (CTD small phosphatase like 2)
- PTH (parathyroid hormone)
- CRY1 (cryptochrome circadian regulator 1)
- PRKAG1 (protein kinase AMP-activated non-catalytic subunit gamma 1)
- GCG (glucagon)
